# DIDEOXYADENOSINE

Organism: Homo sapiens
Source: DGIdb

Targets (6):
- ADA (adenosine deaminase): NCI
- ADK (adenosine kinase): NCI
- ALPP (alkaline phosphatase, placental): NCI
- CGB5 (chorionic gonadotropin subunit beta 5): NCI
- DCK (deoxycytidine kinase): NCI
- TARDBP (TAR DNA binding protein): DTC
